Organism: Arabidopsis thaliana
Source: Gene Ontology annotations
Aspect: molecular function
Evidence codes: EXP inferred from experiment; IBA biological aspect of ancestor; IDA direct assay; IEA electronic annotation; IMP mutant phenotype; ISS sequence or structural similarity

Genes annotated directly (10):
- PIP (proline iminopeptidase): enables, IDA PMID:34460901; IEA; IBA
- LAP1: enables, EXP PMID:1555602; IDA PMID:22493451; IEA; ISS
- LAP2: enables, IDA PMID:21569035; IDA PMID:22493451; IEA; ISS
- MAP2B: enables, IBA
- APP1: enables, IDA PMID:11891249; IEA
- AT5G51540 (Zincin-like metalloproteases family protein): enables, IMP PMID:25732537
- AT1G09300 (Metallopeptidase M24 family protein): enables, IMP PMID:25732537; IDA PMID:28936218; IBA
- APM1: enables, IDA PMID:11891249
- MAP2A: enables, IBA
- AT3G05350 (Metallopeptidase M24 family protein): enables, IEA; ISS

Genes annotated directly: enables, IEA (4):
- AT1G63770 (Peptidase M1 family protein)
- AT4G30910
- AT5G04710 (Zn-dependent exopeptidases superfamily protein)
- AT5G60160 (Zn-dependent exopeptidases superfamily protein)

Further genes annotated to more specific terms (6):
AARE, AT4G29490, MAP1A, MAP1B, MAP1C, MAP1D

GO term: aminopeptidase activity
Catalysis of the hydrolysis of a single N-terminal amino acid residue from a polypeptide chain.
Identifier: GO:0004177
Parent terms: is a exopeptidase activity
Child terms with annotated genes: initiator methionyl aminopeptidase activity (6); alanyl aminopeptidase activity (2); metalloaminopeptidase activity (16); serine-type aminopeptidase activity (1)
